Organism: Rattus norvegicus
Source: miEAA, GO Annotations indirect mature

microRNAs (1):
- rno-miR-139-5p

microRNA set: positive regulation of cellular component organization (GO:0051130)
